# Congenital finger flexion contractures

Organism: Homo sapiens
Source: Human Phenotype Ontology gene annotations

Multiple bent (flexed) finger joints that cannot be straightened actively or passively.

Genes with this phenotype in their diseases (12):
- ADAMTS15 (ADAM metallopeptidase with thrombospondin type 1 motif 15): arthrogryposis, distal, type 12 (OMIM:620545, 5/5)
- ADAT3 (adenosine deaminase tRNA specific 3): Intellectual disability-strabismus syndrome (ORPHA:363528, very rare)
- CAPN3 (calpain 3): Calpain-3-related limb-girdle muscular dystrophy R1 (ORPHA:267, frequent)
- COL12A1 (collagen type XII alpha 1 chain): Myopathic Ehlers-Danlos syndrome (ORPHA:536516, occasional)
- DST (dystonin): congenital myopathy 29 (OMIM:621510, 1/1)
- FBN2 (fibrillin 2): congenital contractural arachnodactyly (OMIM:121050, 1/1)
- KCNK9 (potassium two pore domain channel subfamily K member 9): Birk-Barel syndrome (ORPHA:166108, occasional)
- MORC2 (MORC family CW-type zinc finger 2): Autosomal dominant Charcot-Marie-Tooth disease type 2Z (ORPHA:466768, occasional)
- PIEZO2 (piezo type mechanosensitive ion channel component 2): Arthrogryposis-oculomotor limitation-electroretinal anomalies syndrome (ORPHA:1154, frequent); arthrogryposis- oculomotor limitation-electroretinal anomalies syndrome (OMIM:108145, 3/3)
- PRG4 (proteoglycan 4): camptodactyly-arthropathy-coxa vara-pericarditis syndrome (OMIM:208250)
- SCN4A (sodium voltage-gated channel alpha subunit 4): congenital myopathy 22A, classic (OMIM:620351, 1/5)
- TGFB3 (transforming growth factor beta 3): Rienhoff syndrome (OMIM:615582, 1/1)

Identifier: HP:0005879
Synonyms: Congenital finger contractures
Parent terms: is a Congenital contracture; is a Camptodactyly of finger
